Organism: Homo sapiens
Source: ChEA3 tissue library, liver
Content: genes co-expressed with the factor in samples of this tissue

Co-expressed genes (300):
PROM1, ZNF737, MYO9A, HELZ, PCDHA10, ZNF702P, TAFA4, KCNK10, ZNF93, ZNF431, CTSV, PITX2, CLDN19, ODC1, MEX3C, CEP350, UGT3A2, ZNF626, B4GALT4, KCNJ16, CDKL5, ZNF677, PNLIPRP2, GRK3, SCUBE2,
MFSD6L, TMEM200A, ZNF826P, CGB3, ZNF43, HYCC1, AMER3, HOOK3, TSPYL3, ZNF614, ZNF649, DUOX1, TMEM215, PDE6A, APELA, PLCE1, B3GALNT1, ZNF14, SKP2, TGM7, TLK2, ZNF28, ELOVL4, ZFP42, ZFX,
RBM11, CACHD1, DSCAM, N4BP2, URAD, CDK5RAP2, TPM3P9, SGTB, LY75-CD302, FAM174B, ADAM23, VCAM1, HTR1E, PTPN13, ZRANB3, CDKN1C, ID4, SORCS1, ZNF738, ZNF615, ZNF611, LGALS16, ADD3, TCAF1, TNIK,
CGB8, LRRC1, TRIM24, ZNF714, ZNF571, ARL10, KPNA3, P3H2, ANKRD50, GPR101, NAALAD2, CCDC141, ZNF681, ITLN2, INPP5F, KDM5B, TMEM87B, MAP9, RAB3D, RP6-149D17.1, KIF26B, PLEKHA8, SLC4A8, CTPS2, SCN3B,
REEP1, RCAN3, FNBP1L, SCHIP1, MOB3B, SEC24A, ZFP82, KIFBP, KLHL7, ZNF320, PLS3, DLGAP3, ZNF468, ELF2, UGGT2, PCP4L1, ZNF549, AGPAT4, GRIP1, MARCKS, ZNF518B, PAPSS1, GPR160, CRISPLD1, APAF1,
DPY19L3, DRD2, GJA1, PAQR7, CDK7, PCDH20, ZNF85, UBE2Q2, PLA2G1B, ARFGEF1, SLC35G1, MYSM1, TMEM255A, SRSF12, HACD2, NOX4, OLFM3, ZNF813, CCNJ, FAR2, TIAM2, PEG10, LGALS13, ZNF154, ZNF117,
SPTLC2, ROBO2, DUSP15, CGB5, G3BP2, NRAS, HMGCR, CTB-147C22.3, USP51, TMEM41A, ZNF430, ARID3B, PSEN1, DUOXA1, FLRT2, PPP2R3A, ZNF426, PIK3C2A, RALGAPB, RP11-255H23.2, NDNF, ADAM17, LL0XNC01-131B10.2, ZNF607, BEX1,
VSTM5, ZNF525, CDH2, CCSER1, TRIM3, CCDC186, RTL9, SUCO, BRSK1, MAP3K4, SEMA3D, SYAP1, COG6, ZNF701, ZNF415, ESCO1, STARD6, GCNT4, HTR1A, LAMB1, ZNF765, ATP12A, ENTPD4, SYT4, CHRNA7,
BNIP3P17, FRS2, ZNF708, CREB3L2, NPEPPS, TVP23A, SLC39A10, SIPA1L1, SLC49A4, ADCY2, YEATS2, RASEF, USP53, POFUT3, ZNF260, HSD3BP4, FAXC, ZNF730, ALX1, ZNF660, ZNF827, APLP2, ANKRD20A10P, ZNF286A, CAMK2D,
SACK1F, WDFY3, PCDHA12, TTC3, NFYA, ST8SIA2, OSBPL8, STX3, LHFPL2, ZNF793, RP11-382A20.3, KLF8, SAMD8, ZNF391, CMTM4, XKRX, XPR1, GPRIN2, MBD5, NLRP2, CTC-455F18.3, GNAI3, ZNF506, NT5C2, CDH1,
PRDM1, ZNF711, ZNF432, PEAK1, SLC15A2, PWWP3B, SPMIP5, PLEKHA5, ABCB10P1, ZNF253, MACIR, MTA3, PCDHA4, APPL1, HIC2, ZNF134, CDC42, PLXNC1, SCAF8, ZNF229, DIPK2A, CASP3, GATA5, LAMC1, ZDBF2,
ZNF347, ZNF445, MEIS3P2, ZNF90, AFF2, NCAPD2P1, RCN2, ZNF124, CRACD, APOA4, ZFP30, AKAP10, FSHR, NEU1, MYEF2, FBXL2, DHX32, TRIM6, AMOT, ZNF254, ADGRD1, TET1, KRAS, AFP, PNPT1

Transcription factor: ZNF486 (zinc finger protein 486)
